Organism: Homo sapiens
Source: miEAA, NPInter mature

microRNAs (53):
hsa-miR-1279 hsa-miR-129-5p hsa-miR-1306-3p hsa-miR-130a-3p hsa-miR-136-3p hsa-miR-138-2-3p hsa-miR-142-3p hsa-miR-146a-3p hsa-miR-146b-5p hsa-miR-186-3p hsa-miR-204-3p hsa-miR-211-3p hsa-miR-212-5p hsa-miR-216a-3p hsa-miR-217-5p hsa-miR-23a-3p hsa-miR-23b-3p hsa-miR-23c hsa-miR-27a-3p hsa-miR-27b-3p hsa-miR-28-3p hsa-miR-29a-3p hsa-miR-3121-3p hsa-miR-3187-3p hsa-miR-323a-3p
hsa-miR-330-3p hsa-miR-335-3p hsa-miR-340-5p hsa-miR-342-3p hsa-miR-367-3p hsa-miR-370-3p hsa-miR-374a-3p hsa-miR-374b-3p hsa-miR-382-5p hsa-miR-410-3p hsa-miR-433-3p hsa-miR-454-3p hsa-miR-485-3p hsa-miR-486-3p hsa-miR-490-3p hsa-miR-495-3p hsa-miR-513a-3p hsa-miR-543 hsa-miR-548s hsa-miR-5590-3p hsa-miR-5688 hsa-miR-588 hsa-miR-589-3p hsa-miR-629-3p hsa-miR-6884-5p
hsa-miR-7-2-3p hsa-miR-7153-5p hsa-miR-92a-1-5p

microRNA set: N4BP2L1
